Gene set: Cryptorchidism
Species: Homo sapiens
Database: Enrichr library GeDiPNet 2023
Set type: genes associated with a disease
Resource: http://gedipnet.bicnirrh.res.in/

Genes (621):
A2ML1, ABCC8, ABL1, ACTA1, ACTA2, ACTB, ACTG2, ADNP, AEBP1, AFF4, AKR1C2, AKR1C4, ALG12, ALG8, ALKBH8, ALX4, AMH, AMHR2, ANK1, ANKLE2, ANKRD11, ANOS1, AP1S2, APC2, AR,
ARID1A, ARID1B, ARID2, ARL6, ARNT2, ARVCF, ARX, ASH1L, ATAD3A, ATN1, ATP6V0A2, ATP6V1A, ATP6V1E1, ATPAF2, ATR, ATRX, AUTS2, AXL, B3GALNT2, B3GLCT, B4GALT7, B4GAT1, B9D1, B9D2, BAZ1B,
BBIP1, BBS1, BBS10, BBS12, BBS2, BBS4, BBS5, BBS7, BBS9, BCL10, BCL2L1, BCOR, BDNF, BIN1, BLM, BMP4, BPTF, BRAF, BRCA1, BRCA2, BRIP1, BRSK2, BRWD3, BUB1B, C2CD3,
CASP3, CBL, CC2D2A, CCBE1, CCDC141, CCDC174, CCDC22, CD96, CDC42, CDC45, CDC6, CDCA7, CDH11, CDKN1C, CDON, CDT1, CEP120, CEP290, CEP55, CFAP418, CHD4, CHD7, CHRM3, CHRNG, CHST14,
CILK1, CITED2, CKAP2L, CLCN4, CLIP2, CLP1, CNTNAP2, COG1, COG5, COL3A1, COL4A1, COL6A1, COLEC10, COLEC11, COMT, CPLANE1, CPLX1, CREBBP, CRPPA, CSPP1, CTBP1, CTCF, CUL4B, CYB5A, CYP11A1,
CYP11B1, CYP17A1, CYP19A1, DACT1, DAG1, DAZ1, DAZ2, DAZ3, DAZ4, DCC, DDB2, DDX3Y, DHCR7, DHDDS, DHH, DHODH, DIS3L2, DKC1, DLL3, DLX4, DMPK, DMRT3, DNAJC19, DNAJC21, DNM2,
DNMT3A, DOK7, DPF2, DUSP6, DVL1, DVL3, DYNC2H1, DYNC2I1, DYNC2I2, DYNC2LI1, EBF3, EBP, EED, EFNB1, EHMT1, EIF2S3, ELN, EMG1, EP300, ERCC2, ERCC3, ERCC4, ERCC5, ERCC6, ERCC8,
ESCO2, EVC, EVC2, EXT2, EZH2, FAM149B1, FANCA, FANCB, FANCC, FANCD2, FANCE, FANCF, FANCG, FANCI, FANCL, FANCM, FARS2, FAT4, FBN1, FEZF1, FGD1, FGF14, FGF17, FGF8, FGFR1,
FGFR2, FGFR3, FGFRL1, FIG4, FKRP, FKTN, FLI1, FLNA, FLNB, FLRT3, FMR1, FRAS1, FREM2, FTO, FUZ, FZD2, G6PC3, GABRD, GATA1, GATA4, GATA5, GATA6, GDF1, GJA5, GJB2,
GJB6, GLE1, GLI1, GLI2, GLI3, GMNN, GMPPB, GNRH1, GNRHR, GP1BB, GPC3, GPC4, GPC6, GPR161, GPX4, GRIA3, GRIP1, GSC, GTF2E2, GTF2H5, GTF2I, GTF2IRD1, H19, H19-ICR, H3-3A,
HACD1, HBA1, HBA2, HDAC8, HERC2, HES7, HESX1, HIBCH, HIRA, HNF1B, HNRNPK, HOXD13, HPSE2, HRAS, HS6ST1, HSD17B3, HSD3B2, HSPG2, HUWE1, HYLS1, HYMAI, IFT172, IFT27, IFT80, IGF2,
IL17RD, INPPL1, INSL3, INSR, IRF6, IRX5, ITGA7, JAG1, JMJD1C, KANSL1, KAT6A, KAT6B, KCNAB2, KCNQ1, KCNQ1OT1, KDM5B, KDM5C, KDM6A, KDM6B, KIAA0753, KIF7, KISS1, KISS1R, KIT, KLHL15,
KMT2A, KMT2D, KMT2E, KMT5B, KRAS, LARGE1, LAS1L, LETM1, LFNG, LHX1, LHX4, LIG4, LIMK1, LMBR1, LMOD1, LONP1, LRIG2, LZTFL1, LZTR1, MAD2L2, MAGEL2, MAMLD1, MAP2K1, MAP2K2, MAP3K1,
MAP3K20, MAPRE2, MASP1, MBD5, MBTPS2, MC2R, MCM5, MCTP2, MECP2, MED12, MED13L, MEFV, MEGF8, MESP2, MID1, MKKS, MKRN3, MKRN3-AS1, MKS1, MPLKIP, MRAP, MRAS, MTM1, MTMR14, MTOR,
MUSK, MYF6, MYH11, MYH3, MYL2, MYLK, MYMK, MYOD1, MYRF, NAA10, NALCN, NDN, NDP, NEDD4L, NELFA, NF1, NIPBL, NKX2-5, NKX2-6, NNT, NONO, NOTCH2, NOTCH3, NPAP1, NPHP1,
NR0B1, NR5A1, NRAS, NRXN1, NSD1, NSD2, NSMF, NSUN2, NUP88, NXN, OCRL, OFD1, OGT, OPHN1, ORC1, ORC4, ORC6, OTUD6B, OTX2, PACS1, PACS2, PALB2, PAX6, PBX1, PDE4D,
PDE6D, PEX1, PEX10, PEX11B, PEX12, PEX13, PEX14, PEX16, PEX19, PEX2, PEX26, PEX3, PEX5, PEX6, PHACTR1, PHF6, PHF8, PHGDH, PHIP, PIEZO2, PIGN, PIK3C2A, PIK3CA, PLAGL1, PLOD1,
PLVAP, PMM2, PNPLA6, POLD1, POLE, POLR1C, POLR1D, POLR3A, POLR3B, POMGNT1, POMGNT2, POMK, POMT1, POMT2, POR, PORCN, PPP1CB, PRDM16, PRKAR1A, PROK2, PROKR2, PTCH1, PTCH2, PTDSS1, PTPN11,
PUM1, PWAR1, PWRN1, PYCR1, RAB18, RAB23, RAB3GAP1, RAB3GAP2, RAC1, RAD21, RAD51, RAD51C, RAF1, RAP1A, RAP1B, RAPSN, RARB, RASA2, RBM10, RBMY1A1, RECQL4, RERE, RFC2, RFWD3, RIN2,
RIPPLY2, RIT1, RLIM, RNF113A, RNF135, RNU4ATAC, ROBO1, ROR2, RPGRIP1, RPGRIP1L, RPL10, RRAS, RREB1, RSPO2, RTTN, RXFP2, RXYLT1, RYR1, SALL1, SAMD9, SDCCAG8, SEC23A, SEC24C, SELENON, SEMA3A,
SEMA3E, SETD2, SETD5, SGPL1, SHOC2, SIN3A, SIX6, SKI, SLC25A24, SLC26A2, SLC35D1, SLX4, SMAD4, SMARCA2, SMARCA4, SMARCB1, SMARCC2, SMARCE1, SMC1A, SMC3, SMCHD1, SMOC1, SMS, SNHG14, SNORD115-1,
SNORD116-1, SNRPN, SOS1, SOS2, SOX10, SOX11, SOX2, SOX3, SOX4, SOX9, SPECC1L, SPRY4, SRA1, SRD5A2, SRY, STAC3, STAG1, STAR, STK11, STRA6, STS, STT3A, STT3B, SUFU, SUZ12,
SYNE1, SZT2, TAC3, TACR3, TAF6, TBC1D20, TBCE, TBL1XR1, TBL2, TBX1, TBX22, TBX3, TCF4, TCOF1, TCTN2, TCTN3, TFAP2A, TGDS, THOC6, TINF2, TMCO1, TMEM107, TMEM216, TMEM231, TMEM258,
TMEM67, TMEM70, TMEM94, TOE1, TP63, TPM2, TPM3, TRIM32, TRIP4, TRRAP, TSPY1, TSPYL1, TTC8, TUBA1A, TUBB, TWIST1, TXNRD2, UBA1, UBE2A, UBE2T, UBR1, UFD1, UQCC2, USP9Y, VAC14,
VAMP7, VANGL1, VPS13B, WDPCP, WDR11, WDR35, WHCR, WNT3, WNT5A, WNT7A, WT1, WWOX, XPA, XPC, XRCC2, XRCC4, YY1, ZBTB16, ZBTB20, ZFPM2, ZSWIM6
